# modulation by host of viral transcription

Organism: Homo sapiens
Source: Harmonizome dataset GO Biological Process Annotations
Set type: biological process
Association: gene-biological process associations from curated gene annotations
Measurement: association by literature curation

Any process in which a host organism modulates the frequency, rate or extent of viral transcription. (Gene Ontology, GO_0043921)

Genes (20):
- SNW1 (SNW domain containing 1)
- LEF1 (lymphoid enhancer binding factor 1)
- CCL5 (C-C motif chemokine ligand 5)
- POU2F3 (POU class 2 homeobox 3)
- TAF11 (TATA-box binding protein associated factor 11)
- SMARCA4 (SWI/SNF related BAF chromatin remodeling complex subunit ATPase 4)
- TFAP4 (transcription factor AP-4)
- HMGA2 (high mobility group AT-hook 2)
- CCL3 (C-C motif chemokine ligand 3)
- TARDBP (TAR DNA binding protein)
- SMARCB1 (SWI/SNF related BAF chromatin remodeling complex subunit B1)
- INPP5K (inositol polyphosphate-5-phosphatase K)
- CHD1 (chromodomain helicase DNA binding protein 1)
- JUN (Jun proto-oncogene, AP-1 transcription factor subunit)
- ZNF639 (zinc finger protein 639)
- HDAC1 (histone deacetylase 1)
- HPN (hepsin)
- REST (RE1 silencing transcription factor)
- SP1 (Sp1 transcription factor)
- EP300 (EP300 lysine acetyltransferase)

Link: http://amigo.geneontology.org/amigo/term/GO:0043921
